response to amino acid
Mus musculus, Gene Ontology annotations

Any process that results in a change in state or activity of a cell or an organism (in terms of movement, secretion, enzyme production, gene expression, etc.) as a result of an amino acid stimulus. An amino acid is a carboxylic acids containing one or more amino groups.

Identifier: GO:0043200
Synonyms: response to amino acid stimulus
Parent terms: is a response to acid chemical
Child terms with annotated genes: response to L-leucine (17); cellular response to amino acid stimulus (197); response to phenylalanine (24); response to thyroxine (6); response to L-cysteine (1); response to L-glutamate (17); response to L-arginine (3); response to kainic acid (4); response to methionine (9); response to L-glutamine (4); response to 3,3',5-triiodo-L-thyronine (2); response to glycine (5)
Aspect: biological process
Evidence codes: IDA direct assay; IEA electronic annotation; IMP mutant phenotype; ISO sequence orthology; ISS sequence or structural similarity

Genes annotated directly (11):
- Gstp1 (glutathione S-transferase, pi 1): involved in, ISS
- Gprc6a (G protein-coupled receptor, family C, group 6, member A): involved in, IDA PMID:17478059; IEA; ISO
- Rragc (Ras-related GTP binding C): involved in, IEA; ISO
- Slc1a3 (solute carrier family 1 (glial high affinity glutamate transporter), member 3): acts upstream of or within, ISO PMID:7723632
- Cfl1 (cofilin 1, non-muscle): acts upstream of or within, IDA PMID:17018287
- Glra4 (glycine receptor, alpha 4 subunit): involved in, IDA PMID:10762330
- Mtor (mechanistic target of rapamycin kinase): acts upstream of or within, IDA PMID:15467718 | involved in, IEA; ISO
- Rraga (Ras-related GTP binding A): involved in, ISS
- Slc1a2 (solute carrier family 1 (glial high affinity glutamate transporter), member 2): acts upstream of or within, IMP PMID:9180080
- Cdo1 (cysteine dioxygenase 1, cytosolic): involved in, ISO; IEA
- Meak7 (MTOR associated protein, eak-7 homolog): involved in, ISS; IEA; ISO

Genes annotated directly: involved in, IEA (12):
Alad, Ass1, Casp3, Ccl2, Cps1, Edn1, Mthfr, Myd88, Ppp1r9b, Rragd, Sst, Tnf

Further genes annotated to more specific terms (219):
Agap2, Amigo1, Atp6ap1, Atp6v0c, Atp6v0d1, Atp6v1a, Atp6v1d, Atp6v1e1, Atp7a, Bcl2l1, Capn2, Castor1, Castor2, Cdh1, Cebpb, Col16a1, Col1a1, Col1a2, Col3a1, Col4a1, Col4a6, Col5a2, Col6a1, Cpeb1, Cpeb3,
Cpeb4, Creb1, Crls1, Cul3, Cyba, Cybb, Dnmt1, Dnmt3a, Dnmt3b, Egfr, Eif2s1, Ep300, F7, Fyn, Gabrb3, Gclc, Gclm, Gdf10, Ghsr, Glra1, Glra2, Glra3, Glud1, Gmps, Gria2,
Grin1, Grin2a, Grin2d, Grin3b, Hcn1, Hmgcs2, Hnf1a, Hpca, Hsf1, Hspa9, Igf1r, Ipo5, Kcnb1, Klhl22, Lamtor1, Lamtor2, Lamtor3, Lamtor4, Lamtor5, Lars1, Lcn2, Lmnb1, Mat2a, Mir101a, Mir101b,
Mir103-1, Mir103-2, Mir107, Mir122, Mir1224, Mir130a, Mir134, Mir137, Mir145a, Mir150, Mir151, Mir154, Mir155, Mir15a, Mir15b, Mir183, Mir1894, Mir191, Mir192, Mir193a, Mir194-1, Mir194-2, Mir1948, Mir1983, Mir199a-1,
Mir199a-2, Mir200b, Mir200c, Mir203, Mir214, Mir216b, Mir217, Mir22, Mir221, Mir222, Mir224, Mir23a, Mir24-2, Mir27a, Mir29c, Mir301, Mir3072, Mir30a, Mir30d, Mir30e, Mir31, Mir342, Mir346, Mir34a, Mir351,
Mir365-1, Mir365-2, Mir369, Mir376a, Mir376b, Mir376c, Mir377, Mir378a, Mir379, Mir382, Mir409, Mir421, Mir425, Mir429, Mir451a, Mir455, Mir466f-1, Mir466f-2, Mir466f-3, Mir466f-4, Mir466g, Mir466h, Mir466i, Mir466j, Mir486,
Mir487b, Mir495, Mir496a, Mir539, Mir543, Mir544, Mir654, Mir666, Mir667, Mir669c, Mir669f, Mir674, Mir676, Mir708, Mir762, Mir802, Mir872, Mir92-1, Mir92-2, Mir92b, Mir99a, Mirlet7a-1, Mirlet7a-2, Mirlet7d, Mirlet7f-1,
Mirlet7f-2, Mirlet7i, Mmp2, Mmp3, Neurl1a, Nfe2l2, Nprl2, Nqo1, Nsmf, Ntrk2, Pck1, Pcna, Pdgfc, Pdgfd, Pdgfra, Pdx1, Pik3c3, Pik3ca, Prkn, Prmt1, Rbx1, Rptor, Rragb, Samtor, Sesn1,
Sesn2, Sesn3, Sh3bp4, Six1, Slc38a9, Slc7a5, Slco1b2, Socs1, Spaar, Stambpl1, Tmbim6, Tomm20, Tomm70a, Tuba1a, Ubr1, Ubr2, Ufl1, Xbp1, Zeb1
